Hydrops Fetalis, Non-Immune
Homo sapiens, Enrichr library DisGeNET

Set type: genes associated with a disease
Resource: https://www.disgenet.org

Genes (23):
NEU1 SOX18 GBA1 C1orf105 COL1A1 LBR PMM2 NEB ALG1 CTSA GUSB PIEZO1 CCBE1 FLT4 THSD1 MYOM1 COL1A2 UBN1 FZD6 CHRNA1 GALNT14 PIGC RPS19
